# transmembrane receptor protein tyrosine kinase signaling pathway (GO:0007169)

Organism: Drosophila melanogaster
Source: FlyEnrichr library GO Biological Process GeneRIF Predicted zscore
Set type: genes predicted for the term from their co-expression with genes already linked to it

Genes (15):
ADD1 CoRest cos disp dx E(bx) enok Girdin H hang hop nito Nup153 Polr2A snama
